# genitalia development (GO:0048806)

Organism: Caenorhabditis elegans
Source: WormEnrichr library GO Biological Process GeneRIF Predicted zscore
Set type: genes predicted for the term from their co-expression with genes already linked to it

Genes (200):
nos-1, egg-5, ztf-20, icp-1, npp-3, Y41D4B.4, T24D1.3, dgtr-1, K09E3.7, mex-1, cpb-3, ints-2, npp-14, zwl-1, F56C9.6, picc-1, duo-1, puf-10, memi-1, sun-1, inpp-4B, samp-1, uba-1, zyg-11, F31F6.2,
gsox-1, C50E3.5, egg-4, C01F1.6, larp-5, memi-3, aka-1, rev-3, rga-3, sel-5, wago-4, mip-1, ani-1, kin-4, maph-1.2, xnd-1, Y43E12A.3, Y48G1C.8, Y53F4B.9, klp-19, hpo-40, nefr-1, ptr-2, pup-2, F41H10.3,
wee-1.3, F45F2.10, spn-4, egg-1, rmh-1, chs-1, C27D9.1, rcor-1, mex-6, rskn-1, hsr-9, egg-6, F31F6.1, zif-1, H05L14.2, prg-1, cdc-48.1, F23D12.2, rict-1, puf-11, nmy-2, mcm-2, usip-1, tbc-2, gon-14,
cgh-1, glp-1, C06A1.4, ifet-1, orc-1, H04D03.2, rnp-8, npp-10, npp-9, F33E11.3, C50F2.2, C32D5.10, unc-71, F46B6.5, lin-36, D1044.6, Y65A5A.2, zyg-9, F54E12.2, sin-3, tbcd-1, wrn-1, ptc-1, mip-2, pid-5,
ZK688.5, wdr-5.3, ima-2, R07B7.2, oma-2, plk-1, nos-3, Y56A3A.16, cpg-1, R04D3.3, rad-54.L, gls-1, oops-1, lex-1, par-3, mex-5, maco-1, isw-1, rtel-1, lat-1, dna-2, T07C4.3, smc-4, cye-1, npp-8,
ntl-2.2, sqv-5, puf-3, acs-13, pqn-59, mre-11, W06B4.1, gla-3, lotr-1, C50B6.3, W04A8.6, trcs-2, F56C9.10, egg-2, pole-1, cbd-1, let-99, mrp-7, hcp-1, nemp-1, meg-2, deps-1, scc-1, wago-1, hrde-1,
F26F2.7, F31F6.3, pold-1, gyg-2, sumv-1, clk-2, snpc-1.2, mask-1, cdc-25.1, gld-4, athp-1, puf-5, msh-6, K11H3.4, parp-1, npp-7, apc-17, mel-28, srgp-1, ufd-3, tim-1, egg-3, T19B4.5, set-9, R119.1,
R06C7.2, K12D12.5, F26G1.1, puf-6, let-711, mut-7, bltp-2, rme-2, set-14, sup-17, pgap-1, ced-3, T11G6.5, memi-2, smc-6, gld-3, meg-1, B0511.12, him-1, sep-1, F55A12.5, F19B10.5, xpf-1, Y57A10A.31, mrp-4
